Organism: Homo sapiens
Source: Harmonizome dataset Pathway Commons Protein-Protein Interactions
Set type: interacting protein
Association: protein-protein associations from low-throughput or high-throughput protein-protein interaction data
Measurement: association by data aggregation

Genes (44):
ABCC4, ADGRL4, ATP1B3, ATP6V0A2, BSG, CD40, CD47, CD59, CD63, CLDND1, EMP3, FAP, GLMP, HGSNAT, ICAM2, IL13RA2, LAMP1, LAMP2, LNPEP, MPZL1, MPZL2, NPC1, NPTN, PACC1, PLPP2,
PRNP, PTPRJ, SCARB2, SLC11A2, SLC12A2, SLC15A4, SLC29A1, SLC36A4, SLC3A2, SLC43A3, SLC46A1, SLC7A1, SLC9A7, SLCO3A1, SPPL2A, SYPL1, TMEM181, TMEM87A, TSPAN3

Gene list: EMP1
epithelial membrane protein 1.  (NCBI Entrez Gene Database, 2012)
Link: http://www.ncbi.nlm.nih.gov/gene/2012
